# Nek9

Organism: Mus musculus
Source: miEAA, miRTarBase mature

microRNAs (2):
mmu-miR-124-3p, mmu-miR-9-5p
